Cell cycle: other
Caenorhabditis elegans, WormCat

Genes (26):
- cdc-37 (Hsp90 chaperone protein kinase-targeting subunit;putative Hsp90 co-chaperone cdc37)
- cyk-7 (Cytokinesis defective protein 7)
- clsp-1 (Claspin)
- T12C9.7 (CYCLIN domain-containing protein;Cyclin-like domain-containing protein)
- fzy-1 (WD repeat-containing protein fzy-1)
- com-1 (DNA endonuclease activator Ctp1 C-terminal domain-containing protein)
- K05C4.9 (Protein zyg-11 homolog B)
- cki-2 (Cyclin-dependent kinase inhibitor domain-containing protein)
- F25B5.5 (CDK5RAP1-like protein)
- cki-1 (Cyclin-dependent kinase inhibitor 1)
- Y71G12B.27 (Cyclin-dependent kinases regulatory subunit)
- K07E8.6 (Cdc37 Hsp90 binding domain-containing protein)
- Y47G6A.25 (uncharacterized protein)
- elb-1 (Ubiquitin-like domain-containing protein)
- H24K24.2 (DUF2428 domain-containing protein;Leucine-rich repeat-containing protein 29;Protein NLRC3)
- gadr-4 (uncharacterized protein)
- imb-1 (Importin N-terminal domain-containing protein)
- scpr-1 (S phase cyclin A-associated protein in the endoplasmic reticulum N-terminal domain-containing protein)
- knl-2 (Kinetochore null protein 2)
- cdkr-3 (CDK5RAP3 protein homolog)
- erfa-3 (GTP-eEF1A C-terminal domain-containing protein;Tr-type G domain-containing protein)
- evl-18 (Cell division control protein 45 homolog)
- C33G8.2 (Cylicin-2)
- pid-3 (Protein pid-3)
- F08F1.9 (Cyclin-like domain-containing protein)
- K02F6.7 (Tudor domain-containing protein)
